Organism: Mus musculus
Source: UniBind robust binding sites (part 6 of 6)
Method: ChIP-seq peaks with a well-placed motif match, within 1000 bases of a transcription start site; from most of the collection's experiments

Genes with a site, most supported first, continued:
Trim32, Tlr4, Aldoart1, Rasef, ENSMUSG00000085034, 2310002L09Rik, B230208B08Rik, Tyrp1, ENSMUSG00000099273, Mpdz, ENSMUSG00000084595, Nfib, Frem1, Ccdc171, ENSMUSG00000086413, Sh3gl2, Acer2, ENSMUSG00000054351, Gm12608, ENSMUSG00000098669, Mir6402, Fggy, Nfia, L1td1, Foxd3,
ENSMUSG00000092763, Pgm1, Cachd1, Raver2, Gm24468, Ak4, Pde4b, Gm12710, Dab1, Prkaa2, Plpp3, Usp24, Pcsk9, Gm53010, Dmrtb1, Gm12899, Lrp8, Lrp8os3, Cpt2, Zyg11a, Zfyve9, Rab3b, 8030443G20Rik, Dmrta2, ENSMUSG00000085256,
Elavl4, Stil, Tal1, Cyp4x1, Cyp4x1os, Efcab14, Atpaf1, Mknk1, Kncn, Dmbx1, Lrrc41, Uqcrh, ENSMUSG00000028700, Tspan1, Ccdc17, Eif2b3, Plk3, ENSMUSG00000070834, 1700012C08Rik, Tmem53, Armh1, Rnf220, Dmap1, Slc6a9, Atp6v0b,
St3gal3, Ptprf, Hyi, Gm12853, ENSMUSG00000081474, Or10ak9, Or10ak16, Gm12863, Slc2a1, Gm12868, Zfp691, Ybx1, Gm37817, Ccdc30, Gm12955, Rlf, Bmp8b, Ppie, Heyl, ENSMUSG00000081528, Utp11, ENSMUSG00000083104, Inpp5b, Maneal, Epha10,
1700125G02Rik, Cdca8, Airim, Rspo1, Gm32371, Gnl2, Snip1, Grik3, Mnmip1, Thrap3, Ago3, Ago1, Ago4, 5730409E04Rik, Psmb2, Gm24161, Sfpq, Zmym1, Dlgap3, Smim12, Gjb3, Gjb5, Phc2, A3galt2, Gm12968,
Trim62, Rnf19b, 1700086P04Rik, Tmem234, Eif3i, Iqcc, Txlna, Tmem39b, Khdrbs1, ENSMUSG00000073753, Col16a1, ENSMUSG00000085517, Pef1, Serinc2, Fabp3, ENSMUSG00000073752, Mecr, Tmem200b, ENSMUSG00000070717, Ythdf2, Snhg12, Trnau1ap, Phactr4, Med18, Sesn2,
Rpa2, Ppp1r8, Ahdc1, Slc9a1, Mir5122, Nudc, Pigv, Arid1a, Rps6ka1, Lin28a, Gm13061, Crybg2, Cnksr1, Pdik1l, Slc30a2, Pafah2, Maco1, Syf2, Mir700, Ifnlr1, Hmgcl, Gale, Lypla2, Epha8, Zbtb40,
Cdc42, Gm13010, Mir7018, Ldlrad2, Usp48, Ece1, 1700095J12Rik, Hp1bp3, ENSMUSG00000078519, Ddost, AB041806, Mul1, Rnf186, Htr6, Nbl1, Akr7a5, Slc66a1, Mrto4, Emc1, Ubr4, Gm21969, Mir7020, Klhdc7a, Gm50453, ENSMUSG00000093071,
Gm13031, Sdhb, Atp13a2, Szrd1, Cplane2, Hspb7, Spen, ENSMUSG00000048406, Ddi2, Casp9, ENSMUSG00000085922, Gm13059, Kazn, Mir7021, Prdm2, Lrrc38, Gm13234, Gm13231, ENSMUSG00000082195, ENSMUSG00000081179, Zfp984, Gm20707, Mfn2, 2510039O18Rik, Nppa,
ENSMUSG00000094320, Mad2l2, Draxin, Ubiad1, Mtor, Exosc10, Srm, Tardbp, ENSMUSG00000086606, Kif1b, Rbp7, Lzic, Nmnat1, Mir5616, Ctnnbip1, Pik3cd, Gm13070, H6pd, Tnfrsf9, Gm23405, Dnajc11, Rpl22, Chd5, Nphp4, Gm833,
Ajap1, BC039966, Ccdc27, Trp73os, Megf6, Ttc34, Prxl2b, Hes5, Gm20421, Plch2, Gm10564, Prkcz, 5830444B04Rik, Tmem52, ENSMUSG00000082429, Cdk11b, Gm16023, Mib2, Mrpl20, Mxra8, Ube2j2, C1qtnf12, Sdf4, B3galt6, Tnfrsf18,
Mir7658, Noc2l, Samd11, ENSMUSG00000111895, Gm43530, Cdk6, Gatad1, Lrrd1, Mterf1b, Fzd1, Cdk14, Steap1, Gm15459, Gm5714, Adam22, Rundc3b, Abcb1a, Crot, ENSMUSG00000099209, Gm37153, Tmem243, ENSMUSG00000089244, Sema3e, Sema3c, Gm43032,
Magi2, 4921504A21Rik, Gm21009, ENSMUSG00000096882, Gm29254, Fam185a, Ccdc146, Slc26a5, Gm16113, Reln, Orc5, 6030443J06Rik, A930003O13Rik, Lhfpl3, Rint1, ENSMUSG00000086697, Gm55896, Tomm7, Klhl7, Nos3, Fastk, Abcf2, Chpf2, Crygn, ENSMUSG00000089475,
Prkag2os2, ENSMUSG00000090671, Htr5a, Cnpy1, Rbm33, Shh, Nom1, Ube3c, Gm43386, Il6, Garem2, 3110082J24Rik, Adgrf3, Drc1, Otof, Dpysl5, Mapre3, ENSMUSG00000106229, Slc30a3, ENSMUSG00000107265, Krtcap3, Ift172, Mir3473e, Fosl2, Ppp1cb,
Gm43312, Gm43852, Uvssa, Nkx1-1, ENSMUSG00000106896, Letm1, Nelfa, Nicol1, Nat8l, Poln, Haus3, Gm43458, Slc75a1, Msantd1, E130018O15Rik, Hmx1, ENSMUSG00000103608, Cpz, Htra3, Gm15650, Ppp2r2c, Evc2, Msx1, Nsg1, Hs3st1,
Rab28, Fbxl5, Gm43182, Cd38, Gm43184, Gm43183, Gm42966, Gm42982, ENSMUSG00000104923, Lap3, Med28, Fam184b, 9630001P10Rik, ENSMUSG00000105459, Adgra3, Gm42460, Sod3, Ccdc149, Lgi2, Zcchc4, Slc34a2, ENSMUSG00000090642, Sel1l3, Gm10441, Nwd2,
ENSMUSG00000104868, Rell1, Gm43837, Rfc1, Ugdh, Smim14, ENSMUSG00000107195, Pds5a, 9130230L23Rik, Rbm47, Gm26725, Gm43795, Limch1, Gm42466, ENSMUSG00000043484, Gnpda2, Gabra2, Zar1, Slc10a4-ps, Nipal1, ENSMUSG00000052154, 1700071G01Rik, Fryl, Ociad1, Cwh43,
Spata18, Gm42599, Pdgfra, Gm42803, Kdr, ENSMUSG00000089481, Clock, Gm7467, Pdcl2, 4930432L08Rik, Nmu, Cracd, ENSMUSG00000103529, Arl9, Hopx, ENSMUSG00000087541, Rest, Polr2b, Noa1, Gm34648, Adgrl3, Epha5, Uba6, Ythdc1, Rufy3,
Gm9958, Ankrd17, Cxcl1, Rchy1, Thap6, G3bp2, Ppef2, Sdad1, ENSMUSG00000088777, Stbd1, Ccdc158, ENSMUSG00000053208, Cnot6l, Mrpl1, Paqr3, Gk2, Gm8041, Bmp3, Vamp9, Gm17092, ENSMUSG00000085915, Cds1, Slc10a6, 1700016H13Rik, Gm25721,
ENSMUSG00000097877, Thoc2l, ENSMUSG00000096561, Gbp8, Barhl2, Zfp644, Gm28039, ENSMUSG00000089628, Ube2d2b, Dipk1a, Ccdc18, Tmed5, Gm42518, ENSMUSG00000072769, Idua, Rnf212, ENSMUSG00000072762, Gtpbp6, Ankle2, ENSMUSG00000104970, Pole, Pxmp2, P2rx2, Gm32996, Galnt9,
Ddx51, Noc4l, Gm42595, Chek2, Hscb, Ttc28, ENSMUSG00000099130, Mn1, C130026L21Rik, Gm16019, Miat, ENSMUSG00000099010, Cryba4, Tfip11, Srrd, Hps4, Asphd2, Sez6l, ENSMUSG00000105735, Sgsm1, Gm43353, Mir7229, 1700069L16Rik, Ficd, Gm43336,
Ssh1, Dao, Foxn4, Mmab, Mvk, Fam222a, Trpv4, Mir7028, Git2, Ankrd13a, 4930515G01Rik, Unc119b, Coq5, Dynll1, ENSMUSG00000086368, ENSMUSG00000094377, ENSMUSG00000096243, Prkab1, Gm13838, Srrm4os, Suds3, ENSMUSG00000086047, Taok3, Gm43637, Tesc,
Gm42545, Gm9754, Gm26411, ENSMUSG00000095477, Gm30657, Gm43785, ENSMUSG00000085708, Tbx3os1, ENSMUSG00000086847, Gm5563, Lhx5, Lhx5as1, Slc8b1, ENSMUSG00000106825, Ddx54, Rita1, Oas3, Gm43069, Rph3a, Ptpn11, Rpl6, Gm26205, Mapkapk5, Adam1a, Gm42878,
Gm43571, Ccdc63, Ppp1cc, Pptc7, Vps29, Rad9b, Fam216a, Gpn3, Arpc3, Anapc7, Gm43360, Ift81, Mlxip, Gm15747, Lrrc43, Gm15751, Mir7647, Diablo, Gm42651, Zcchc8, Ccdc62, Hip1r, Pitpnm2os1, Gm43340, Sbno1,
ENSMUSG00000099144, Gm37415, Rilpl2, Ddx55, Atp6v0a2, Rflna, Gm42839, Ncor2, Scarb1, Ubc, Gm10382, Bri3bp, Aacs, Tmem132b, Tmem132c, Glt1d1, Piwil1, ENSMUSG00000105483, Gm42871, Rimbp2, Adgrd1, Sfswap, ENSMUSG00000104873, Nipsnap2, Psph,
Cct6a, Vkorc1l1, Tpst1, Kctd7, Ndufa12-ps, Caln1, Gm42439, Gm43187, Gtf2ird2, Eln, ENSMUSG00000107318, Cldn4, Cldn3, Wbscr25, Vps37d, Mlxipl, Bcl7b, Trim50, Nsun5, Rhbdd2, ENSMUSG00000094372, Tmem120a, Styxl1, Mdh2, Ssc4d,
Rasa4, Polr2j, ENSMUSG00000086220, Mir721, Myl10, 4933404O12Rik, Vgf, Serpine1, Muc3a, Srrt, Pop7, 9130604C24Rik, ENSMUSG00000106237, Epo, ENSMUSG00000029720, Fbxo24, Sap25, Irs3, Agfg2, Zkscan1, Ap4m1, Mcm7, Mblac1, Trappc14, 6330418K02Rik,
Pvrig, Zfp157, Prkar1b, ENSMUSG00000098690, Cox19, Gper1, Gm43195, ENSMUSG00000087248, Chst12, Iqce, Amz1, Sdk1, Ap5z1, Papolb, Slc29a4, Actb, Fscn1, Gm43378, ENSMUSG00000104836, Gm7291, Zfp12, Zfp853, Ints15, Gm42501, Zdhhc4,
ENSMUSG00000089889, Rac1, Fam220a, Smim10l3, Usp42, Eif2ak1, Aimp2, ENSMUSG00000079109, Bri3, Tmem130, Gm43561, Zkscan14, Zfp655, Wasf3, Rpl21, Cdx2, Flt3, Gm26597, Pan3, Gm15721, Ubl3, ENSMUSG00000084513, Katnal1, Gm42791, 5930430L01Rik,
Gm15408, Uspl1, Mm2pr, Gm20488, ENSMUSG00000107164, ENSMUSG00000080002, B3glct, Gm43450, ENSMUSG00000107262, ENSMUSG00000095531, N4bp2l1, Kl, Rfc3, Gm42642, Calcr, ENSMUSG00000107828, Casd1, Gm44432, Ppp1r9a, Pon1, Asb4, Dync1i1, Dlx6, Asns, Mios,
Gm16043, Glcci1, A430035B10Rik, ENSMUSG00000107724, Nxph1, Phf14, Gpr85, Ppp1r3a, Tes, Gm15473, D830026I12Rik, Cav2, Cav1, Met, St7, ENSMUSG00000098525, ENSMUSG00000098567, ENSMUSG00000098874, Cftr, ENSMUSG00000071568, Wnt16, Ptprz1, Wasl, Tmem229a, Gm26310,
Gm5303, Lrrc4, Lep, Ccdc136, Flnc, Irf5, Smo, Nrf1, ENSMUSG00000086542, Mest, Mkln1, Gm43154, Plxna4os1, Plxna4, Akr1b8, ENSMUSG00000060411, Gm43748, Wdr91, Nup205, Stmp1, Dgki, ENSMUSG00000107035, Trim24, Fmc1, Klrg2,
Hipk2, Ndufb2, Gm16272, Gm26638, Agk, Mgam, Trbv14, Trbj2-1, Trbj2-2, Trbj2-3, Trbj2-4, Trbj2-5, Trbj2-7, Trbj2-6, Clcn1, 2010310C07Rik, Epha1, Or2r11, Or10ac1, Cntnap2, Gm6352, Cul1, ENSMUSG00000052241, Zfp212, Zfp956,
Gm22122, Zfp467, Rarres2, Zfp775, ENSMUSG00000108117, Gimap1, Gm28053, Tmem176a, Tmem176b, Gm44764, Aoc1l3, Igf2bp3, Tra2a, Stk31, Pals2, Spmip4, Gm32479, Nfe2l3, ENSMUSG00000108145, ENSMUSG00000099068, Hoxa2, Hoxaas2, Hoxa5, Hoxa9, Hoxa13,
ENSMUSG00000098484, Evx1os, Gm24355, Tril, Prr15, Plekha8, Znrf2, Ggct, Gars1, Crhr2, Adcyap1r1, Gm22493, Kbtbd2, ENSMUSG00000108080, Fkbp9, Vopp1, Gm19165, Snca, Grid2, ENSMUSG00000108242, Atoh1, Qrfprl, Gm18913, Ndnf, ENSMUSG00000082115,
Prdm5, ENSMUSG00000085689, Gm36816, Tacstd2, Igkv14-134-1, Igkv1-133, Igkv15-101, Eif2ak3, Foxi3, Gm44427, Krcc1, Mir8112, Kdm3a, Reep1, Immt, Gm44771, Rnf181, Ggcx, Tcf7l1, Kcmf1, Tmsb10, ENSMUSG00000080824, Hk2, Aup1, Htra2,
Tlx2, Mrpl53, ENSMUSG00000087578, Ino80b, 1700003E16Rik, Wdr54, Mthfd2, Bola3, Vax2, Vax2os, ENSMUSG00000098848, Tex261, Nagk, Paip2b, Exoc6b, Gm43957, Egr4, Tprkb, Nat8f1, Figla, Gm44089, Tgfa, Timcc, Tia1, ENSMUSG00000101655,
Gm44152, Nfu1, Gfpt1, Antxr1, Gm44414, ENSMUSG00000108118, ENSMUSG00000108042, Isy1, ENSMUSG00000108010, Gm44170, Gm43937, Gm44001, Abtb1, Gm15612, Plxna1, Txnrd3, Chst13, Klf15, Slc41a3, ENSMUSG00000099662, Fbln2, Wnt7a, ENSMUSG00000108804, Xpc, Lsm3,
Gm45215, Slc6a6, ENSMUSG00000108574, Mrps25, Nup50l, Tafa4, Frmd4b, ENSMUSG00000105902, Gpr27, ENSMUSG00000084319, Rybp, Gm23234, Gm44108, Shq1, ENSMUSG00000097834, ENSMUSG00000107738, Chl1, Cntn4, Gm15631, Sumf1, Bhlhe40, 0610040F04Rik, Arl8b, Grm7, Gm20387,
Rad18, Srgap3, Gm44081, Thumpd3, Gm43868, Camk1, Il17re, Prrt3, Emc3, Fancd2, Brk1, Vhl, ENSMUSG00000097671, Sec13, Gm43911, Slc6a11, Slc6a1, Mkrn2, Gm44157, Tmem40, Efcab12, Mbd4, Ift122, Gm44103, Alox5,
Gm18485, Zfp422, Mir7043, Cxcl12, Zfp239, ENSMUSG00000082791, Csgalnact2, Zfp9, Cacna1c, Wnt5b, Gm44317, Wnk1, B4galnt3, Gm44124, Atp6v1e1, Bcl2l13, Gm44260, Gm43916, Mical3, Pex26, Gm44014, Gm15856, Usp18, A2m, Phc1,
Rimklb, Aicda, Apobec1, Gm5112, ENSMUSG00000089307, Phb2, Emg1, Grcc10, Rnu7, Atn1, Gm45234, P3h3, ENSMUSG00000065765, Pianp, Zfp384, Nop2, Tuba3a, Gm26673, Gm17808, Gm43636, ENSMUSG00000106883, Gm42738, Tulp3, Gm26770, Itfg2,
ENSMUSG00000107946, Smim10l1, Lrp6, Borcs5, Crebl2, Gpr19, 2810454H06Rik, Cdkn1b, Pbp2, Grin2b, Gm26653, Eif4a3l1, Ube2q2l, Gm6728, Mgp, Arhgdib, Rerg, Strap, Pik3c2g, Gm43925, Pde3a, ENSMUSG00000100707, 5330439B14Rik, Etnk1, ENSMUSG00000088867,
Kras, Gm15706, Sspn, ENSMUSG00000085414, Gm44086, Tm7sf3, Mrps35, Klhl42, Gm15766, Ccdc91, ENSMUSG00000072660, Ergic2, 4732416N19Rik, Gm15763, ENSMUSG00000070995, Gm44115, ENSMUSG00000095288, Gm43908, Gm25539, Resf1, Bicd1, Gm20553, Myadm, Cacng6, 3300002P13Rik,
Ndufa3, Tsen34, Mboat7, Ttyh1, Leng8, D030047H15Rik, Rdh13, Gm15494, Syt5, Il11, Shisa7, Zfp579, Fiz1, Zfp524, Gm44973, ENSMUSG00000109549, Zfp787, Gm45841, Gm36371, Gm45148, ENSMUSG00000109080, Zfp582, Zfp28, Gm16307, Gm20715,
Or2bd2, Or6z5, Or10am5, Zfp773, Gm45364, Zfp551, Zfp606, ENSMUSG00000082872, Zscan18, ENSMUSG00000109594, Zfp324, Zbtb45, Ube2m, Mzf1, Lig1, Zswim9, Nlrp5-ps, Selenow, Nop53, ENSMUSG00000093249, ENSMUSG00000109984, Gm45409, Pnma8c, Ppp5c, Pglyrp1,
Ccdc61, Nova2, ENSMUSG00000074355, ENSMUSG00000086533, Sympk, Foxa3, Meiosin, Gipr, Vasp, Fosb, Polr1g, Ercc2, Mark4, Gm23099, Nkpd1, Gemin7, Clasrp, Apoc4, Apoc2l, Bcam, Gm26600, Gm16175, Bcl3, Gm19345, Ceacam20,
Zfp180, Zfp112, Zfp109, Zfp108, Tescl, Kcnn4, Irgc, ENSMUSG00000108360, Cadm4, Gm53033, Lypd10, Rps19, Cd79a, Rabac1, Atp1a3, Zfp574, Pou2f2, ENSMUSG00000108503, Tgfb1, Cyp2s1, Gm46015, Gm23921, Gm44924, Sptbn4, Hipk4,
Gm52980, Zfp607a, ENSMUSG00000108314, Eid2, Eid2b, Dll3, Timm50, Paf1, Med29, Mir7049, Fbxo27, Mrps12, Sars2, Capn12, ENSMUSG00000109307, Gm26604, Fam98c, ENSMUSG00000099098, Ggn, Spred3, Ppp1r14a, Dpf1, Sipa1l3, Zfp790, Zfp146,
Gm5113, Cox7a1, Syne4, Sdhaf1, Lrfn3, Tyrobp, Aplp1, ENSMUSG00000109102, Atp4a, Dmkn, Mag, Gm17077, Fxyd7, Wtip, Pdcd2l, Gm12758, ENSMUSG00000086526, Garre1, ENSMUSG00000086184, Chst8, Pepd, Slc7a10, Lrp3, Gm24505, Wdr88,
Rhpn2, Rgs9bp, ENSMUSG00000108711, Tshz3, ENSMUSG00000089273, Uri1, Ccne1, Pop4, Gm28453, Gm44573, Zfp975, ENSMUSG00000092191, Gm44540, Lim2, Cldnd2, Etfb, Etfbl, Iglon5, Klk10, Klk9, Klk1b9, Gm44756, Acp4, Clec11a, Mir7053,
Kcnc3, ENSMUSG00000109491, Zfp473, Vrk3, Akt1s1, Tbc1d17, Mir707, Pnkp, Med25, Mir7054, Scaf1, Nosip, Prrg2, Gm45713, Flt3l, Pih1d1, Aldh16a1, Pth2, Slc6a21, Rpl14-ps1, Lin7b, Ntf5, Lhb, Gm45437, Grwd1,
ENSMUSG00000110020, Grin2d, Nomo1, Gm45486, Abcc8, Tsg101, Spty2d1, Tmem86a, Gm45474, Zdhhc13, E2f8, Prmt3, Slc6a5, Slc17a6, Fancf, Gm15888, Herc2, Gm34121, Gm18642, Gabra5, Atp10a, ENSMUSG00000096913, Gm38393, Snrpn, Snurf,
Gm18129, ENSMUSG00000109447, Magel2, Peg12, Chrna7, Otud7a, 4930554H23Rik, E030018B13Rik, Fan1, Apba2, Entrep2, Pcsk6, Gm20684, Gm26827, Aldh1a3, ENSMUSG00000086628, ENSMUSG00000109453, Gm44887, Nr2f2, Gm7656, Gm44688, ENSMUSG00000108427, Rgma, A730056A06Rik, Fam174b,
ENSMUSG00000091890, St8sia2, Slco3a1, Sv2b, 1500012K07Rik, Gm44962, Gm44835, Gm45139, Gm45211, Det1, ENSMUSG00000108791, Mir7-2, Acan, Gm26633, Mir9-3, Gm45168, Rhcg, Mesp1, Gm44974, Arpin, Ngrn, Fes, 2900076A07Rik, Fsd2, 3110040N11Rik,
Gm45845, Gm45016, Btbd1, Gm44916, ENSMUSG00000084462, 4933406J10Rik, Mex3b, ENSMUSG00000109383, ENSMUSG00000108861, Cfap161, Tlnrd1, Arnt2, Gm44928, Folh1, Nox4, Grm5, Ctsc, Gm44751, Hikeshi, Eed, E230029C05Rik, Rab30, ENSMUSG00000074024, Gm15412, Alg8,
Clns1a, Rsf1os2, Aqp11, Acer3, Lrrc32, ENSMUSG00000109149, Wnt11, Gm45591, Gdpd5, Rps3, Snord15a, Arrb1, Gm25409, Or2at1, Neu3, Xrra1, Spcs2, P4ha3, Gm44648, Relt, Mir3102, Arhgef17, Gm45344, ENSMUSG00000073985, Anapc15,
Il18bp, Trpc2, Pgap2, Nup98, Rrm1, Or55b3, Or55b10, Or51r1, Or51af1, Ubqln5, Gm6593, Gm45275, Fhip1b, Gm45885, ENSMUSG00000109609, Cckbr, Trim3, Taf10, ENSMUSG00000086414, Rbmxl2, Syt9, Gm44773, Gm6007, Eif3f, Ric3,
Lmo1, Akip1, Ipo7, Zfp143, ENSMUSG00000073867, ENSMUSG00000060777, Sbf2, Adm, Zbed5-ps, Usp47, Tead1, Rassf10, ENSMUSG00000101755, Spon1, Cyp2r1, Insc, Sox6, 1110004F10Rik, ENSMUSG00000087621, Nucb2, ENSMUSG00000088234, Rps15a, Arl6ip1, Gm25683, Smg1,
4930583K01Rik, Gm44652, Tmc7, Thumpd1, ENSMUSG00000109404, Gm9165, Gm45112, Slc68a2, Cdr2, Mettl9, ENSMUSG00000053358, Hs3st2, ENSMUSG00000108351, Scnn1b, Ndufab1, Prkcb, Cacng3, Gm45846, Hs3st4, Gm27040, Sbk1, Lat, Atxn2l, Sgf29, 2510046G10Rik,
ENSMUSG00000108357, Mapk3, Ppp4c, Tmem219, Gm21984, Sez6l2, Asphd1, Zfp768, ENSMUSG00000108663, Zfp629, Setd1a, Stx1b, Bckdk, ENSMUSG00000108437, Gm43580, Mcmbp, Sec23ip, Gm44672, ENSMUSG00000108540, Gm4259, Gm45719, Cpxm2, Gm15677, ENSMUSG00000109137, Fam53b,
Nps, Foxi2, ENSMUSG00000109598, Ptpre, Mki67, ENSMUSG00000109831, Gm9341, Ebf3, 9430038I01Rik, Tcerg1l, Jakmip3, Dpysl4, Nkx6-2, Utf1, Gm16201, Zfp511, Tubgcp2, Paox, Or6f2, Scart2, Or13a19, Or12j3, Gm6376, Gm29799, Zfp941,
BC024386, ENSMUSG00000110355, Sigirr, Ptdss2, Cdhr5, Drd4, Cend1, Rplp2, Cd151, Gm10575, Ap2a2, Tollip, Mir3104, Dusp8, ENSMUSG00000109958, Gm4553, ENSMUSG00000066101, Krtap5-24, ENSMUSG00000083812, Tnnt3, H19, ENSMUSG00000098816, Ins2, Gm7290, Ascl2,
Gm37364, Cars1, ENSMUSG00000086828, Ppfia1, Fgf3, Fgf4, ENSMUSG00000096999, Insr, Pex11g, Zfp358, Pnpla6, Trappc5, Gm45231, Evi5l, ENSMUSG00000086805, Map2k7, Gm49320, Tgfbr3l, Snapc2, Ccl25, Elavl1, Gm45117, Cers4, Zfp958, Gm18393,
Gm39128, Nalf1, ENSMUSG00000105098, ENSMUSG00000109271, ENSMUSG00000085573, Cars2, Gm33175, ENSMUSG00000047935, ENSMUSG00000092656, Sox1, ENSMUSG00000088641, ENSMUSG00000086770, F7, Gas6, Cdc16, Champ1, Coprs, Fbxo25, Dlgap2, Cln8, Gm16725, Angpt2, ENSMUSG00000110530, Xkr5, ENSMUSG00000083218,
ENSMUSG00000098476, Gm10060, Gm20786, 6820431F20Rik, Smim19, Vdac3, Polb, Gm15816, Htra4, Gm45745, Mir8108, ENSMUSG00000110110, Gm16159, Lsm1, Bag4, Hgsnat, Gm45584, Gm45647, Zfp703, ENSMUSG00000097262, Chrna6, Unc5d, Mak16, Gm5117, Wrn,
Purg, Gtf2e2, ENSMUSG00000049476, Leprotl1, Saraf, B930018H19Rik, Dusp4, Tnks, ENSMUSG00000054247, Eri1, ENSMUSG00000110116, ENSMUSG00000110321, ENSMUSG00000081316, Sgcz, ENSMUSG00000110236, Gm45398, B430010I23Rik, Pcm1, Asah1, ENSMUSG00000097491, Gm45512, Enpp6, Vegfc, Wdr17, Fbxo8,
Cep44, Galnt7, BC030500, Galntl6, Aadat, Gm16179, Tll1, Cpe, Tmem192, Gm45242, Tma16, Tktl2, Npy5r, Naf1, Gm39185, Ints10, Lpl, Gm10033, Gm25661, Zfp964, Zfp963, Yjefn3, Cope, Ddx49, ENSMUSG00000109523,
Tmem59l, ENSMUSG00000110052, Kxd1, Ell, Jund, Gm3336, Mir7240, Il12rb1, ENSMUSG00000077563, Mir7067, Gm10654, Aprt-ps, Dda1, Gtpbp3, Plvap, Ccdc194, Insl3, Zfp961, Cib3, Gm11034, Fam32a, Ap1m1, Klf2, Eps15l1, Gm45779,
Slc35e1, ENSMUSG00000097000, Med26, Hmgxb4, Tom1, Gm45822, Rasd2, Nr3c2, Arhgap10, ENSMUSG00000097882, Tmem184c, Pou4f2, Gm8079, Rnf150, Ucp1, Scoc, Or10k2, Gm18001, Adgrl1, Samd1, Il27ra, Brme1, Cc2d1a, Mir27a, Mir24-2,
Mir23a, Gm26532, Mir3074-2, Ier2, Dand5, Farsa, Gcdh, Rtbdn, Hook2, Get3, Trir, Tnpo2, ENSMUSG00000084895, Gm45424, Neto2, Mir8109, ENSMUSG00000090043, N4bp1, ENSMUSG00000098434, ENSMUSG00000109706, Rps13-ps1, Cbln1, Gm2694, Gm27016, Cnep1r1,
Heatr3, ENSMUSG00000055968, Mir7071, Brd7, Gm45497, Nkd1, Gm45293, Gm2875, Irx3, ENSMUSG00000099812, Gm45334, Crnde, ENSMUSG00000109669, Gnao1, Gm30606, ENSMUSG00000093005, Nudt21, Ogfod1, Bbs2, Mt4, Mt1, Mir138-2, Nlrc5, Cpne2, Ccdc102a,
Csnk2a2, Sap18b, ENSMUSG00000077272, Gm45711, Cmtm1, Gm45877, Dync1li2, ENSMUSG00000110630, Gm8798, Cbfb, ENSMUSG00000064494, B3gnt9, Matcap1, ENSMUSG00000110611, Kctd19, Lrrc36, Zdhhc1, Atp6v0d1, ENSMUSG00000104168, Carmil2, Enkd1, 4933405L10Rik, Edc4, Pskh1, Lcat,
Nfatc3, Slc7a6, Smpd3, Cdh3, Cdh1, Sntb2, Cog8, Nip7, Tmed6, Terf2, Mir7075, ENSMUSG00000102271, Wwp2, ENSMUSG00000109868, Gm20686, Zfp821, Ap1g1, Phlpp2, Gm17344, Marveld3, Zfp612, Mtss2, ENSMUSG00000090039, Exosc6, Clec18a,
Pdpr, Rfwd3, Gm24793, Znrf1, Zfp1, Cfdp1, Tmem231, ENSMUSG00000110435, Adamts18, 4933408N05Rik, Maf, Dynlrb2, Cdyl2, Cmc2, Cenpn, Gcsh, Gan, Mir7078, Plcg2, Sdr42e1, Hsbp1, Osgin1, Mbtps1, Meak7, Zdhhc7,
A130014A01Rik, Cibar2, ENSMUSG00000097702, Irf8, Mthfsd, Foxc2, Foxl1, 1700030M09Rik, Jph3, Klhdc4, ENSMUSG00000077421, Ca5a, Mir7237, Zfp469, Aprt, Acsf3, Gm39271, Cdh15, Ankrd11, Spata2l, Fanca, ENSMUSG00000088632, 4732419C18Rik, Gm45866, Rab4a,
Nup133, Gm45890, Taf5l, Pgbd5, Fam89a, Trim67, Tsnax, Sipa1l2, Ntpcr, Map3k21, Slc35f3, Tarbp1, Tomm20, Rbm34, Gria4, Dcun1d5, Birc2, Cep126, Pgr, Cntn5, ENSMUSG00000109590, Ccdc82, ENSMUSG00000111097, Cwc15, Kdm4d,
ENSMUSG00000111198, Gpr83, Cep295, ENSMUSG00000111823, Deup1, Gm5119, Slc36a4, Gm48711, Fat3, ENSMUSG00000111405, ENSMUSG00000105805, ENSMUSG00000111743, Chordc1, Zfp558, Zfp560, ENSMUSG00000110910, Zfp266, Fbxl12os, Gm48069, Gm53025, Shfl, Ppan, Gm50491, Eif3g, Dnmt1,
Icam4, Icam5, Raver1, ENSMUSG00000086016, ENSMUSG00000111497, Cdc37, Keap1, Atg4d, Cdkn2d, Ilf3, ENSMUSG00000110915, Tmed1, Carm1, Mir7083, Swsap1, Rgl3, Acp5, Pigyl, B3gat1, Vps26b, Ncapd3, Gm48796, Ntm, Gm47716, Adamts15,
Zbtb44, ENSMUSG00000111673, ENSMUSG00000097701, Aplp2, Prdm10, 4930517E14Rik, Gm18820, Barx2, Gm47536, Arhgap32, Gm38346, Ets1, ENSMUSG00000088056, ENSMUSG00000110774, Ddx25, Pus3, ENSMUSG00000086984, Stt3a, Gm26787, Fez1, Vwa5a, Gm8543, AW551984, Or8g53, ENSMUSG00000087047,
Gm48127, Jhy, Ubash3b, Gm48710, Sorl1, Grik4, Tlcd5, Oaf, D630033O11Rik, ENSMUSG00000110808, A030010E16Rik, Gm20444, Abcg4, Hmbs, Rps25, Trappc4, Cenatac, Gm47230, Ttc36, Atp5mg, ENSMUSG00000111082, Gm48719, Jaml, Scn4b, Il10ra,
Fxyd6, ENSMUSG00000096202, Gm24646, Mir7087, Pafah1b2, Apoc3, Apoa4, Gm47528, ENSMUSG00000074373, ENSMUSG00000094893, Rexo2, Zbtb16, Htr3b, Tmprss5, Ncam1, Tex12, Sdhd, Timm8b, Fdxacb1, Cfap68, Alg9, Ppp2r1b, Sik2, Hoatz, Mir34c,
Arhgap20, Fdx1, Mir6244, AI593442, Gm1715, Ddx10, 4930550C14Rik, Rab39a, Slc35f2, Sln, Gm16380, Gm48346, Skic8, Crabp1, Ireb2, Psma4, AY074887, Chrna3, Gm47877, Fbxo22, Etfa, Hmg20a, Peak1, Gm47175, Lingo1,
Snx33, Ptpn9, ENSMUSG00000074284, Commd4, Prmt2ip, Scamp5, Rpp25, Mpi, Edc3, Sema7a, ENSMUSG00000097604, Pml, Loxl1, Insyn1, Hcn4, Adpgk, Hexa, Parp6, Gm20275, Gm49334, Lrrc49, Gm34424, Kif23, Glce, Mir5133,
Spesp1, Anp32a, Itga11, Gm7653, ENSMUSG00000094201, Smad6, Gm48855, Map2k1, Dis3l, Megf11, Ints14, Hacd3, Dpp8, ENSMUSG00000095892, Kbtbd13, Spg21, Plekho2, Rbpms2, Herc1, Usp3, Ca12, Aph1b, Aph1c, Gm17098, Rps27l,
Gm22145, C2cd4b, Anxa2, Gm47203, Foxb1, Gtf2a2, Rnf111, Aldh1a2, Gm37879, Zfp280d, Gm27253, Gm19353, Rfx7, Prtg, Gm44503, Dnaaf4, Pigb, Gm27211, Wdr72, Onecut1, Myo5c, Bcl2l10, ENSMUSG00000109032, Lysmd2, Sack1b,
Mlip, Lrrc1, ENSMUSG00000099094, Gclc, Fbxo9, Cilk1, ENSMUSG00000065037, C920006O11Rik, Ddx43, ENSMUSG00000090724, Cd109, Gm47499, ENSMUSG00000110856, Cdc50a, 4930429F24Rik, Senp6, Mei4, Phip, Hmgn3, Gm29054, LOC118567674, Lca5, Bckdhb, Gm36278, Gm18766,
Dop1a, Me1, A330041J22Rik, Gm37012, ENSMUSG00000100337, Snhg5, 9330159M07Rik, Gm26611, Minar1, Ankrd34c, Ctsh, Morf4l1, Tbc1d2b, ENSMUSG00000102406, Zic1, Gm15493, ENSMUSG00000101357, U2surp, Gm28424, Paqr9, Pcolce2, Gm16127, Trpc1, Atr, 1700065D16Rik,
Xrn1, ENSMUSG00000097777, Gm38375, Gk5, Tfdp2, Rasa2, Clstn2, Copb2, ENSMUSG00000051074, Gm47147, Prr23a1, Prr23a2, Prr23a4, Foxl2, Foxl2os, Faim, Gm1123, Cep70, Gm38327, Esyt3, Dzip1l, Cldn18, ENSMUSG00000099631, Slc35g2, Pccb,
Msl2, Gm38344, ENSMUSG00000101001, ENSMUSG00000057710, Ephb1, Gm29143, Gm47416, Rab6b, Srprb, Topbp1, Dnajc13, Gm37563, Mrpl3, Aste1, Nek11, Pik3r4, Col6a6, Gm29208, Glyctk, Acy1, Parp3, Rrp9, Iqcf6, Tex264, Gm23595,
AA543401, Rassf1, ENSMUSG00000102300, Hyal2, Uba7, 4921523L03Rik, Amigo3, Apeh, 4930447F24Rik, Bsn, Gm37247, Rhoa, Tcta, Usp4, Ccdc71, Impdh2, Wdr6, Gm23034, Nckipsd, Tmem89, Gm37284, ENSMUSG00000070282, Nme6, Gm42775, Elp6,
Scap, Kif9, Klhl18, Nradd, Ccdc12, Gm42470, Gm35715, Myl3, Prss45, Prss46, Als2cl, Tmie, Gm43814, Ccrl2, Mlh1, Epm2aip1, Trank1, 2900079G21Rik, Pdcd6ip, Gm47950, Susd5, Crtap, ENSMUSG00000097821, ENSMUSG00000087925, Gm27002,
Cmc1, Gm17399, Itga9, Acvr2b, Wdr48, Gm2449, Cx3cr1, Rpsa, Gm24044, Gm38642, Myrip, Rpl14, Gm39456, Gm47070, Ctnnb1, Gm17157, Ulk4, ENSMUSG00000110863, Ss18l2, Gm47111, Higd1a, ENSMUSG00000111079, Ackr2, Gask1a, Gm47117,
Gm26797, Abhd5, Gm35454, Gm47130, Topaz1, 1110059G10Rik, Kif15, Tmem42, Gm9856, Gm49323, Cdcp1, Limd1, Ccr9, Slc6a20a, Gm17200, Fyco1, Ccr1l1, ENSMUSG00000110834, 2010315B03Rik, Ppp2r3d, Gm26618, Dgkk, Akap4, Gm26401, Syp,
Prickle3, Otud5, Pim2, Ebp, Lancl3, Xk, ENSMUSG00000081898, Tspan7, Gm14493, ENSMUSG00000083419, Ddx3x, Gm9434, Kdm6a, Dipk2b, Gm14636, ENSMUSG00000084186, Chst7, Ndufb11, Mir5617, Elk1, Gm5124, Klhl13, Gm14523, Lonrf3, Slc25a5,
Steep1, Ube2a, Nkrf, Sowahd, Rhox13, Thoc2, Tex13d, Dcaf12l1, Apln, ENSMUSG00000089443, Bcorl1, Rab33a, Zfp280c, Gm15036, Enox2, Mbnl3, Hs6st2, Gpc4, ENSMUSG00000087365, Gm14585, Rtl8b, AW822252, Atf1-ps, Zfp449, Smim10l2a,
Gm2155, Htatsf1, Gpr101, Zic3, Atp11c, ENSMUSG00000081729, Sox3, Slitrk4, Fmr1, ENSMUSG00000098736, ENSMUSG00000082228, Cd99l2, Hmgb3, Cnga2, Mir105, Gm14684, Zfp185, F8a, Zfp92, Gm26726, Haus7, Atp2b3, Dusp9, Slc6a8, Bcap31,
Abcd1, Idh3g, Ssr4, Renbp, Mecp2, Emd, Mir7091, Lage3, Slc10a3, Ikbkg, Fam3a, G6pdx, Ctag2l1, Ctag2l2, Gm8617, Gm23320, Tbl1x, Prkx, Cfap47, Dmd, Nr0b1, ENSMUSG00000084289, Gm23454, ENSMUSG00000080995, Zfx,
Gm53011, ENSMUSG00000082776, Gm14802, Efnb1, Otud6a, Awat2, Pdzd11, Kif4, Dlg3, Nono, Nhsl2, Rtl5, Pin4, Tsix, ENSMUSG00000082383, ENSMUSG00000081004, ENSMUSG00000098825, ENSMUSG00000099287, Nexmif, Magee1, Fgf16, Pgk1, Cysltr1, ENSMUSG00000081748, Zfp711,
Cldn34c1, Sytl4, Cstf2, Drp2, Rpl36a, Armcx6, Tmsb15a, Gprasp2, Tceal7, Tceal1, Morf4l2, BC065397, ENSMUSG00000081295, Fam199x, Gm15040, Rnf128, ENSMUSG00000086441, Mid2, Kcne5, Lhfpl1, Lrch2, Phf8, Ribc1, Smc1a, Tspyl2,
Shroom2, Sat1, Sms, ENSMUSG00000081222, Map7d2, Syap1, Fancb, Mospd2, Tceanc, Tmsb4x

Transcription factor: Myog (myogenin)
